Long-segment aganglionic megacolon
Homo sapiens, Human Phenotype Ontology gene annotations

A type of aganglionic megacolon in which the aganglionic segment extends proximal to the sigmoid.

Identifier: HP:0011285
Parent terms: is a Aganglionic megacolon

Genes with this phenotype in their diseases (2):
- GDNF (glial cell derived neurotrophic factor): Hirschsprung disease, susceptibility to, 3 (OMIM:613711, 1/2)
- SOX10 (SRY-box transcription factor 10): PCWH syndrome (OMIM:609136)
